Relations of Homo sapiens DBF4B in curated interaction databases, through Pathway Commons

DBF4B interacts with ADAMTSL4 (IntAct) [PMID 31515488]; APEX1 (BioGRID) [PMID 28986522]; ATF1 (BioGRID) [PMID 25192599]; BRCA1 (BioGRID) [PMID 32290274]; CDC7 (IntAct/BioGRID) [PMID 12065429, 26186194, 28514442, 33961781]; CIT (BioGRID) [PMID 31586073]; CYSRT1 (IntAct/BioGRID) [PMID 32296183]; DCAF15 (BioGRID) [PMID 31452512]; DDX39B (BioGRID) [PMID 32989256]; EVA1C (IntAct/BioGRID) [PMID 26186194, 28514442, 33961781]; FUS (BioGRID) [PMID 25192599]; GEM (IntAct/BioGRID) [PMID 32296183]; H2BC21 (IntAct/BioGRID) [PMID 30021884]; HEXIM2 (IntAct/BioGRID) [PMID 32296183]; HOXA1 (IntAct/BioGRID) [PMID 21653829]; KDM1A (IntAct/BioGRID) [PMID 23455924]; KRT17 (BioGRID) [PMID 29859926]; KRTAP4-12 (IntAct/BioGRID/HPRD) [PMID 16189514]; LMO2 (IntAct/BioGRID) [PMID 25416956]; LRRK2 (IntAct/BioGRID) [PMID 24510904]; MAP1B (IntAct/BioGRID) [PMID 26186194, 28514442, 33961781]; MAP1S (IntAct/BioGRID) [PMID 26186194, 28514442, 33961781]; MDFI (IntAct/BioGRID) [PMID 19060904, 32296183]; MIER2 (IntAct) [PMID 31515488]; OXSM (BioGRID) [PMID 33961781].
DBF4B interacts with PCSK5 (IntAct/BioGRID) [PMID 32296183]; PTEN (BioGRID) [PMID 15717329]; ROPN1 (IntAct/BioGRID) [PMID 32296183]; SCRN2 (BioGRID) [PMID 33961781]; SGF29 (IntAct/BioGRID) [PMID 32296183]; SPDL1 (BioGRID) [PMID 30258100]; SPRED1 (IntAct) [PMID 32814053]; SRPK2 (IntAct/BioGRID) [PMID 23602568]; SUV39H1 (IntAct/BioGRID) [PMID 23455924]; TFAP2A (IntAct) [PMID 24835590]; TRDN (HPRD) [PMID 12065429]; TRIM23 (IntAct) [PMID 31515488]; TRIM27 (IntAct/BioGRID) [PMID 31515488, 32296183]; UBA1 (IntAct) [PMID 25260751]; UBE2N (IntAct) [PMID 25260751]; UBE2V1 (IntAct) [PMID 25260751]; ZNF655 (IntAct/BioGRID) [PMID 32296183].